MGI Mammalian Phenotype 2017
Organism: Mus musculus
Source: Enrichr
Each entry lists genes associated with a phenotype.

MP:0010214 abnormal circulating serum amyloid protein level: Creb3l3, Ptger4, Gpr21, Lif, Il6ra, Ptpn6
MP:0010219 increased T-helper 17 cell number: Il17ra, Adcyap1, Vtcn1, Ackr4, Nfil3, Ier3
MP:0010220 decreased T-helper 17 cell number: Cd5, Cd274, Mir155, Arid5a
MP:0010224 abnormal heart ventricle outflow tract morphology: Tgfb2, Lrp1, Hbegf, Zfpm2, Tfap2a
MP:0010226 increased quadriceps weight: Trim63, Igfbp3, Inhba, Sspn, Dmd, Trim55
MP:0010227 decreased quadriceps weight: Lmna, Selenon, Wfikkn2, Fst, Hif1an, Dmd, Mtm1
MP:0010235 abnormal retina inner limiting membrane morphology: Col4a1, Pxdn, Adam15, Lamb2, Lama1
MP:0010238 increased skeletal muscle weight: Inhba, Mstn, Inhbb
MP:0010252 anterior subcapsular cataracts: Bmp4, Col4a1, Rgn
MP:0010259 anterior polar cataracts: Col4a1, Foxe3, Col4a2
MP:0010266 decreased liver tumor incidence: Tlr2, Myd88, Mtdh
MP:0010267 decreased lung tumor incidence: Tlr2, Kras, GGTA1P, Mtdh
MP:0010296 increased hemolymphoid system tumor incidence: Mir146, Kmt2a, Msh6, Jak2
MP:0010309 increased mesothelioma incidence: Bap1, Rint1, Kras
MP:0010316 increased thyroid tumor incidence: Rb1, Pten, Men1
MP:0010320 increased pituitary gland tumor incidence: Rb1, Cul9, Men1
MP:0010323 retropulsion: Prrt2, Kcnj6, Grid2, Kcnq1, Ndufs4, Pcdh15, Myo7a, Espn
MP:0010334 pleural effusion: Mgrn1, E2f3, Ighmbp2, Cd47, Foxp3, Dnm1l, Ivns1abp
MP:0010335 fused first pharyngeal arch: Twsg1, Pgap1, Hhex, Smo, Pcsk6
MP:0010346 increased thyroid carcinoma incidence: Prlr, Thrb, Sptbn1, Men1
MP:0010355 abnormal first pharyngeal arch artery morphology: Nrp1, Ccm2, Kat7
MP:0010356 abnormal second pharyngeal arch artery morphology: Nrp1, Ripply3, Rdh10, Ccm2
MP:0010360 decreased liver free fatty acids level: Sra1, Ccdc3, Cd36
MP:0010371 abnormal epiglottis morphology: Sox2, Sall3, Tshz1, Dsg3, Gli3
MP:0010382 abnormal dosage compensation, by inactivation of X chromosome: Mecp2, Xist, Rlim
MP:0010384 increased renal carcinoma incidence: Cdkn2c, Dkc1, Nf2, Tsc1, Sptbn1
MP:0010394 decreased QRS amplitude: Gja1, Eya3, Foxp2
MP:0010395 abnormal pharyngeal arch development: Mbd4, Ripply3, Hand1, Abi1, Ift122
MP:0010399 decreased skeletal muscle glycogen level: Gbe1, Samd4, Prkab2, Adra1b, Gys1
MP:0010405 ostium secundum atrial septal defect: Ntrk3, Dnah5, Ryr1, Nos3, Hey2, Fbln1, Pds5b, Sos1
MP:0010419 inlet ventricular septal defect: Gpc3, Nr1d2, Arid2
MP:0010428 abnormal heart right ventricle outflow tract morphology: Phc1, Pdlim3, Cxcr4, Dock1
MP:0010439 abnormal hepatic vein morphology: Nprl3, Drc1, Pkd2
MP:0010440 anomalous pulmonary venous connection: Dnah5, Ift88, Ntf3
MP:0010449 heart right ventricle outflow tract stenosis: Gja1, Hhex, Trip11, Myh10, Zfpm2
MP:0010451 kidney microaneurysm: Pdgfrb, Nos3, Lamc1, Pdgfb, Apoe
MP:0010457 pulmonary artery stenosis: Cited2, Hey2, Lox, Cntrl
MP:0010460 pulmonary artery hypoplasia: Dnah5, Epas1, Dnah11, Bmp10, Lama5, Wnt5a, Gja5, Kif7
MP:0010463 aorta stenosis: Lox, Cxcr4, Gata5, Ccm2, Gata4, Dll1, Dnase1l2
MP:0010464 abnormal aortic arch and aortic arch branch attachment: Nrp1, Gja5, Fbln5
